Organism: Homo sapiens
Source: Rat Genome Database disease ontology annotations
Evidence codes: EXP inferred from experiment; IDA direct assay; IEP expression pattern; IMP mutant phenotype; ISO sequence orthology

Genes annotated directly (165):
- ABCB1 (ATP binding cassette subfamily B member 1): ISO PMID:26977098
- ABCB11: ISO PMID:9828229
- ABCC2: ISO PMID:16572733
- ABCC8: ISO PMID:17285300
- ACE: ISO PMID:3028670
- ACHE: IDA PMID:17657467
- ACTC1: ISO PMID:11680626
- ADAMTS1: ISO PMID:23025351
- ADIPOQ: ISO PMID:23838384
- ADIPOR2: severity, ISO PMID:23838384
- ADRA2A (adrenoceptor alpha 2A): onset, ISO PMID:20302880
- AGTR1: ISO PMID:16725227
- AGTR2: ISO PMID:16725227
- AHR: severity, ISO PMID:24930766
- AKT1: ISO PMID:22824368
- ALDOA: ISO PMID:16930621
- ALOX5: EXP from CTD PMID:15328337
- APOA1: treatment, IDA PMID:18593575; ISO PMID:23227448
- APOB: ISO PMID:16719989
- APOE (apolipoprotein E): IDA PMID:9153287
- ASL: ISO PMID:10652239
- ASS1: ISO PMID:10652239
- ATF2 (activating transcription factor 2): ISO PMID:21641970 | treatment, ISO PMID:24312512
- ATP5F1A: EXP from CTD PMID:16741687
- BAX: ISO PMID:23940949
- BCHE: IDA PMID:17657467
- BCL2: ISO PMID:23940949
- C5AR1 (complement C5a receptor 1): ISO PMID:9272704
- CASP1: ISO PMID:17384935
- CASP3: ISO PMID:23940949
- CASP7: ISO PMID:19168786
- CASP9: treatment, ISO PMID:23214195
- CBS (cystathionine beta-synthase): ISO PMID:16100527; ISO PMID:27748832 | severity, ISO PMID:24702258; ISO PMID:27748832
- CCL2: ISO PMID:19060786
- CCL5: ISO PMID:16215387
- CCR1: ISO PMID:17016504
- CD14: ISO PMID:12046090
- CD40: ISO PMID:20473113
- CEBPB: ISO PMID:14659593 | treatment, ISO PMID:15192048
- CPS1: EXP from CTD PMID:16741687
- CS: ISO PMID:25674200
- CSF3: treatment, IDA PMID:9514298
- CX3CL1: ISO PMID:19282612
- CXCL1 (C-X-C motif chemokine ligand 1): ISO PMID:9766630
- CXCL2 (C-X-C motif chemokine ligand 2): ISO PMID:9766630
- CXCL5: ISO PMID:9766630
- CXCL6: ISO PMID:9766630
- EDN1: ISO PMID:11206318
- EP300: ISO PMID:23936185
- EPHX2: ISO PMID:19154430
- EPO: treatment, IDA PMID:23214195
- F12: ISO PMID:11092686
- F2: IEP PMID:10887118; ISO PMID:20519137; ISO PMID:21396682; 1 more | severity, IEP PMID:7615203; IEP PMID:9863491 | treatment, IEP PMID:10604885; ISO PMID:25396762
- F3: IMP PMID:20858853; ISO PMID:21396682 | treatment, ISO PMID:8956768
- F5: ISO PMID:11092686
- F7: ISO PMID:11092686 | treatment, ISO PMID:16378835
- F8: ISO PMID:11092686
- FAS: ISO PMID:20428798
- FGA (fibrinogen alpha chain): treatment, ISO PMID:19295478
- FOXP3: ISO PMID:19998507
- GCH1: ISO PMID:14647062; ISO PMID:9388472 | treatment, ISO PMID:16845913
- GFER: ISO PMID:23073658
- GHR: ISO PMID:12217886; ISO PMID:12654216
- GPT: treatment, ISO PMID:25514429
- GSR: treatment, ISO PMID:25469663
- HMGB1 (high mobility group box 1): ISO PMID:18503231
- HMOX1: treatment, ISO PMID:21396999
- HSF1: treatment, ISO PMID:25571843
- HSPA9: EXP from CTD PMID:16741687
- HSPD1 (heat shock protein family D (Hsp60) member 1): EXP from CTD PMID:16741687; ISO PMID:16675490
- ICAM1: ISO PMID:19776691
- IDO1: ISO PMID:24930766; ISO PMID:28077574
- IDO2: ISO PMID:24930766
- IFNG (interferon gamma): ISO PMID:9195172
- IGF1: ISO PMID:12217886; ISO PMID:18492809
- IGFALS (insulin like growth factor binding protein acid labile subunit): ISO PMID:12217886
- IGFBP1 (insulin like growth factor binding protein 1): ISO PMID:12217886
- IGFBP3: ISO PMID:18492809
- IGFBP5: ISO PMID:12217886
- IL10: ISO PMID:28664613 | treatment, ISO PMID:27943364
- IL13: treatment, IDA PMID:10674721
- IL1A: ISO PMID:22426124; ISO PMID:9636192
- IL1B: ISO PMID:17201737
- IL1RN: ISO PMID:1385928 | treatment, IDA PMID:8855299
- IL32 (interleukin 32): ameliorates, IMP PMID:24743568
- IL6: ISO PMID:10235303; ISO PMID:19449282; ISO PMID:21396682; 1 more
- IRAK3: IEP PMID:17982103
- IRS1: ISO PMID:21206533
- ITGA2B: ISO PMID:15280099
- ITGB3: ISO PMID:15280099
- KEAP1: ISO PMID:22609006
- LBP: ISO PMID:8418776 | treatment, IMP PMID:8593028; ISO PMID:16307218
- LCN2: ISO PMID:21943033
- LPCAT1: treatment, ISO PMID:39922328
- LTC4S: ISO PMID:15619010
- MAP2: ISO PMID:21421895
- MAPK14: ISO PMID:21641970 | treatment, ISO PMID:24312512
- MAPK8: ISO PMID:12207162
- MC4R: ISO PMID:21343543
- MIF: ISO PMID:16601957
- MIR146A: treatment, ISO PMID:30867482
- MIR155 (microRNA 155): ISO PMID:28970282; ISO PMID:29979224 | treatment, ISO PMID:28264607; ISO PMID:29079998
- MME: severity, ISO PMID:11078421
- MMP3 (matrix metallopeptidase 3): ISO PMID:17083784
- MT2A: ISO PMID:22100509
- MT3: ISO PMID:12135776
- MUC2 (mucin 2, oligomeric mucus/gel-forming): ISO PMID:19099858
- MYH6: ISO PMID:7874842
- MYH7: ISO PMID:7874842
- NFE2L2: treatment, ISO PMID:26646455
- NFKBIA: exacerbates, ISO PMID:19098124 | treatment, ISO PMID:10229101
- NOS2: EXP from CTD PMID:12620498; ISO PMID:16787348; ISO PMID:20519137
- NOS3: ISO PMID:10462376
- NPY: treatment, ISO PMID:15342191
- NR3C1: ISO PMID:15640646
- OTC: EXP from CTD PMID:16741687
- PCK1: ISO PMID:12217886; ISO PMID:19268478
- PCK2: ISO PMID:19268478
- PCSK1: ISO PMID:16337011
- PCSK2: ISO PMID:16337011
- PECAM1: ISO PMID:22119535
- PF4 (platelet factor 4): treatment, ISO PMID:20601223
- PGF: ISO PMID:16702604
- PLA2G7: ISO PMID:10748027
- PLAT: treatment, IDA PMID:9091588
- PPARG: ISO PMID:21641970
- PRKAA1: ISO PMID:20421294
- PRKN: ISO PMID:28615325
- PROC: treatment, IDA PMID:18205901; IDA PMID:23170801
- PTAFR (platelet activating factor receptor): treatment, ISO PMID:2178565
- PTGER1: ISO PMID:26910812
- PTGER2: ISO PMID:26910812
- PTGER3: ISO PMID:26910812
- PTGER4: ISO PMID:11058222
- PTGIS: treatment, ISO PMID:11076704
- PTGS2: ISO PMID:21641970; ISO PMID:26910812
- REN: ISO PMID:16512638; ISO PMID:30027346
- SERPINC1: ISO PMID:15995859; ISO PMID:20519137; ISO PMID:21396682 | treatment, IDA PMID:16457847
- SERPINE1: ISO PMID:21396682 | treatment, ISO PMID:25396762
- SERPINF1: IEP PMID:12386642
- SERPING1: treatment, IDA PMID:18652771
- SLC18A3: ISO PMID:17306796
- SLC22A1: treatment, ISO PMID:18313662
- SLC22A2: treatment, ISO PMID:18313662
- SLC38A3 (solute carrier family 38 member 3): ISO PMID:20036385
- SLC38A5: ISO PMID:20036385
- SLC7A5: ISO PMID:26337286
- SLPI: ISO PMID:25466948
- SOCS1: ISO PMID:15169905
- SOCS3: ISO PMID:12217886; ISO PMID:15169905
- SOD2: EXP from CTD PMID:16741687
- SPARC (secreted protein acidic and cysteine rich): ISO PMID:10703670
- STAT5B: ISO PMID:17327369
- TBXA2R: ISO PMID:15647606; ISO PMID:2580129
- TBXAS1: ISO PMID:15647606
- TDO2: severity, ISO PMID:24930766
- TFPI: treatment, IDA PMID:17537762
- THBD: IDA PMID:19487933; ISO PMID:12611420; ISO PMID:20348393
- TIMP3: ISO PMID:17083784
- TLR2: IEP PMID:12610323 | treatment, ISO PMID:22172266
- TLR4 (toll like receptor 4): ISO PMID:23977376 | disease progression, ISO PMID:23977376 | treatment, ISO PMID:22172266
- TNF: ISO PMID:17324147; ISO PMID:20519137; ISO PMID:21396682; 1 more | treatment, ISO PMID:10493164; ISO PMID:12813371; ISO PMID:15242491; 1 more
- TREM1: IEP PMID:15585833 | treatment, ISO PMID:21507332
- VCAM1: ISO PMID:20061033
- VWF: ISO PMID:2650559

Further genes annotated to more specific terms (1):
HTR2A

Disease: Endotoxemia
A condition characterized by the presence of ENDOTOXINS in the blood. On lysis, the outer cell wall of gram-negative bacteria enters the systemic circulation and initiates a pathophysiologic cascade of pro-inflammatory mediators.
Identifier: DOID:9005930
Synonyms: Endotoxemias
Parent terms: is a Toxemia; part of Bacteremia
Child terms with annotated genes: endotoxin shock (2)
